Relations of Homo sapiens SLCO3A1 in MSigDB transcription factor motif sets, through Pathway Commons

SLCO3A1 has its expression controlled by E2F1; E2F4; ESR1; ESRRA; MEF2A; PAX2; POU3F2; RB1; SP1; SREBF1; TCF3; TEF; TFDP1; TFDP2; TP53.